rRNA modification
Homo sapiens, Gene Ontology annotations

The covalent alteration of one or more nucleotides within an rRNA molecule to produce an rRNA molecule with a sequence that differs from that coded genetically.

Identifier: GO:0000154
Parent terms: is a rRNA processing; is a RNA modification
Child terms with annotated genes: rRNA pseudouridine synthesis (10); rRNA methylation (25); rRNA acetylation (1)
Aspect: biological process
Evidence codes: IBA biological aspect of ancestor; IEA electronic annotation; TAS traceable author statement

Genes annotated directly (8):
- TSR3 (TSR3 ribosome maturation factor): involved in, TAS
- MRM1 (mitochondrial rRNA methyltransferase 1): involved in, IBA
- RPUSD4 (RNA pseudouridine synthase D4): involved in, TAS
- METTL25B (methyltransferase like 25B): involved in, IEA
- TFB1M (transcription factor B1, mitochondrial): involved in, TAS; IEA
- DIMT1 (DIM1 rRNA methyltransferase and ribosome maturation factor): involved in, IEA
- NAT10 (N-acetyltransferase 10): involved in, TAS; IEA
- TFB2M (transcription factor B2, mitochondrial): involved in, IEA

Further genes annotated to more specific terms (29):
NHP2, METTL15P1, GAR1, SNU13, MRM3, FTSJ3, MRM2, RPUSD1, METTL5, RPUSD3, FBL, SPOUT1, NSUN5, NSUN6, NOP2, EMG1, RPUSD2, ZCCHC4, NOP58, TRMT112, BUD23, NOP56, FBLL1, METTL15, DKC1,
NAF1, NOP10, NSUN4, FDXACB1
